# floor plate

Organism: Danio rerio
Source: FishEnrichr library Anatomy GeneRIF
Set type: genes linked to the term through PubMed papers that mention both

Genes (26):
tbx16, gata2b, vangl2, kif11, foxa3, dmd, fgf8a, cdkl1, mdka, sulf1, col12a1a, tbxta, hand2, urp2, ntn2, shha, nkx1-2b, ntn4, foxa2, urp1, ihhb, gli2a, dtnba, nkx1-2a, ndr2,
draxina
